Organism: Rattus norvegicus
Source: Gene Ontology annotations
Aspect: molecular function
Evidence codes: IBA biological aspect of ancestor; IEA electronic annotation; ISO sequence orthology

Genes annotated directly (1):
- Itpa (inosine triphosphatase): enables, IBA; IEA; ISO

GO term: XTP diphosphatase activity
Catalysis of the reaction: XTP + H2O = XMP + H+ + diphosphate.
Identifier: GO:0036222
Synonyms: XTP pyrophosphohydrolase activity; XTPase activity
Parent terms: is a nucleoside triphosphate diphosphatase activity
